Gene list: r5 alar plate
Species: Mus musculus
Database: Enrichr library Allen Brain Atlas
Set type: genes expressed above or below the brain average in a brain structure
Resource: http://www.brain-map.org/

Up-regulated or higher (301):
Xkr8, Tmem207, Rtel1, Nod1, P2ry2, Dnai7, Slc27a2, Batf, C8ORF82, Lif, Hnrnpa2b1, Krt18, Cldn2, Dqx1, Gja3, ZNF454, Asb14, Gpr119, Casp14, Pappa, Eaf1, Cep290, Foxa3, Hscb, Ccdc68,
Mrgprf, Pcolce2, Esyt1, Cfap53, Runx3, Mrpl47, Rinl, Tmcc3, Saxo6, Tyw2, C2ORF82, Pglyrp2, Or13g1, Itih2, C6ORF165, Morc4, Steap4, Dis3, Senp5, Gsdme, Slc31a1, Ube2r2, Tlr7, Lipe, Sfrp1,
Gem, Kcnj14, Fbxo40, Fam161a, Ppl, Adamts1, Plekhn1, Brs3, Abca4, Gpr157, Fstl1, C16ORF72, Ca1, Emx2, Fbln7, Crisp2, Col8a2, Carns1, Sod3, Slain2, Trim72, Miga1, Or9q1, Krt73, Phox2b,
Acadsb, Itga9, Atad2b, Tspo, Lrrc27, Colec10, Ascl2, Ace, Tbxas1, Prmt3, Lyzl6, Zfp69, Mettl4, Gbx2, Best2, Scgb3a1, Trpv4, Cnot2, Stra6, Klrd1, Taf6l, Gsdmd, Tssk3, Ak8, Otop2,
Fermt3, Nat2, S1pr2, Cyp7a1, Wdr86, Lyz1, C4ORF51, Rnaseh2a, Fbn1, Ccdc42, Tlr5, Glra4, Lsm3, Kcnj13, Taf4b, Ints2, Hpdl, Ncr1, Ooep, Pla2g4a, Dnajc19, Fkbp7, TP53BP2, C2cd2, Dmrt3,
Grin3b, Stx18, C19ORF25, Popdc3, Zcwpw2, Hccs, Col14a1, Calcb, Rassf4, Sftpc, Glud1, Ttr, Ttk, Fchsd2, Scaper, Tspan32, Fes, Tigd4, Tmem101, Tlx1, TAS2R1, Renbp, Ccno, Jmy, Gmpr,
Stk31, Plcd4, Mtap, Rab2b, Card9, Cfap65, Hmox1, Pax8, Tmem237, Tfpi2, Aqp1, Fbxo5, Csrp2, Sv2c, Ttc9c, Rpp14, Asah2, Prdm9, Kcnq4, Ddx59, Gpx2, N4bp2, C9ORF173, Or1n2, Nid2,
Itpr3, Scp2, Slc18a3, Acaa2, Spr, Mthfd1l, Lgals3bp, Ube2f, Fzd4, Osm, Fmo5, Rasip1, Pld1, ZNF764, Slc4a5, Naf1, Il1a, Foxr1, Cdh3, Tmem232, Hibch, Eif2a, Mep1b, Cep70, Unc13d,
Eci2, Scarf2, Tbc1d2b, Smad6, Mapk1ip1l, Spdya, Oca2, Mageb1, Stil, Tmem86b, Etfrf1, CST9L, Aktip, Folr1, Naalad2, Zfp654, Sall4, LOC81691, Gcm1, Ndp, Rnase11, Urb2, Lgals1, Cdh17, Kcnj1,
Acy3, Il6, Gen1, Prpf4, C4ORF47, C5ar1, Ghrh, Slc7a7, Bpifc, Ms4a5, C17ORF97, Npb, Ucp1, C2ORF40, Adamts3, Thbs2, Pigh, Crygb, Frmpd1, Mmp2, Cc2d1b, Surf2, Cd151, Fancm, Rilp,
Il4, Msx1, Hdx, Ubr1, Ldaf1, Sema3b, Eral1, Tekt5, Izumo1, Wdr59, Cldn1, Steap1, Spink5, Ccdc38, Cgrrf1, Creb5, Tmem71, Elovl7, Slc24a5, Fbxw10, Slco1c1, Parva, Nek2, Gimap1-gimap5, Siglec1,
Zcchc4, Ppig, P2rx5, P2rx6, Osbpl7, Wfdc2, OR4C45, Pigz, Mob1b, Peli3, Wdr72, DAZ2, Tbc1d9, Qtrt2, Kank2, Trex2, Fam180a, Sostdc1, Taf5, Odf1, Mecom, Mgmt, Parp16, Kazald1, Cgnl1,
Ddx52

Down-regulated or lower (300):
Adgrl3, Agap2, Anapc16, Ankrd44, Anks1b, Anks4b, Ap3m2, Arid1b, Arid3b, Asb4, Astn1, Atg13, Atp6v0c, Baiap2, Barhl2, Bex1, Bex4, Bmf, C16ORF91, C1ORF95, C4ORF29, C6ORF62, Ca4, Cacna1e, Cacna2d1,
Cacnb3, Calb1, Camk2a, Camk2b, Casd1, Cbx7, Ccdc28a, Ccnd1, Cdh11, Cdk5r1, Celf2, Celf4, Celsr3, Cga, Chd3, Chd5, Chrm1, Cnot3, Col25a1, Cpne5, Cpne7, Cpsf7, Cryl1, Csmd1, Ctxn1,
Cxadr, Cyc1, Cyp46a1, Cyria, Dagla, Dapk1, Dbn1, Dcaf12l2, Dcaf7, Ddx17, Dgcr8, Dgkg, Dlk2, Dlx6, Dnajb5, Dpf1, Dpy19l3, Eef1a2, Eef1b2, Eef1g, Enoph1, Erc2, Ereg, Erp29, Fam117b,
Fancl, Fbxl16, Fbxw4, Flrt3, Fos, Foxf2, Foxj2, Fxn, Fxr2, Fyn, Gabbr1, Gabra4, Gabrb2, Gap43, Gdf6, Gng2, Gpm6a, Gpr26, Gpr83, Gprin1, Gria1, Gria2, Grik3, Grik5, Grip1,
Grk3, Grm7, Hddc3, Herc1, Hnrnpu, Hpcal4, Hspa1l, Hspa2, Ica1l, Ift38, Igsf8, Il10rb, Il1rapl1, Ilk, Itm2c, Jph4, Kcnf1, Kcnt2, KIAA1467, Kif24, Kri1, Ldb1, Ldha, Lims2, Llgl2,
LOC728392, Lratd1, Lrfn5, Lrrc15, Lrrn3, Lrrtm1, Ly6h, Macroh2a1, Maged1, Man1a2, Mansc1, Map2k1, Mapt, Marcksl1, Marveld1, Matk, Mbd6, Mcfd2, Mdm4, Mef2c, METTL2A, Mettl8, Mlf2, Mmp16, Morf4l2,
Mpzl1, Mta1, Mttp, Myt1l, Ncald, Ncoa3, Ncoa5, Nedd4l, Nedd8, Nell2, Nktr, Nlgn2, Nlgn3, Nos3, Nucks1, Numbl, Nxph3, Oaf, Osbpl3, Osgep, Pank1, Parp8, Pcbp4, Pcdh18, Pcdha10,
Pcdhga12, Pdxk, Pdzd4, Pea15a, Pes1, Pim1, Pisd, Pja1, Pkm, Plcd3, Pnma2, Ppic, Ppp1r10, Ppp1r14c, Ppp1r16a, Ppp1r1a, Ppp2r2c, Pprc1, Prr14, Prrc1, Prrc2a, Prrc2b, Psmd3, Pten, Ptpn5,
Ptprn, Ptprs, Rab11fip3, Ralgapb, Rapgefl1, Rasal1, Rbm5, Reep2, Retreg2, Rflnb, Rgma, Rgs8, Rhbdl1, Rln1, Rnf114, Rorb, Rps3, Rtn1, Rxrg, Safb, Sar1a, Sbf2, Scn2a, Scn3b, Sdc3,
Sdccag8, Selenok, Selenow, Senp2, Sergef, Sez6l, Sfpq, Sfxn3, Sgcz, Sgsm1, Sgsm2, Shisa7, Shisa9, Sirpa, Slc13a5, Slc24a3, Gda, Slc25a38, Slc2a13, Slc35a1, Slc35f4, Slc36a2, Slc6a1, Slc6a7, Sltm,
Snca, Snd1, Snrnp70, Snx15, Snx33, Sox12, Sprn, Srsf2, Srsf3, Ssbp4, St6galnac5, Stk32c, Stmn1, Stx1a, Stx5a, Syn2, Syngap1, Synpr, Syt1, Syt10, Tcf20, Tef, Tmem38a, Tnfaip6, Tnrc6b,
Tollip, Trank1, Trim44, Trmt1, Tsnax, Tspyl1, Ttyh3, Tub, Txn2, Txndc12, Uba2, Ube2h, Ube2k, Unc5d, Utp18, Vamp2, Vmac, Vps33a, Xrn2, Zfp207, Zmym3, Zmynd8, ZNF3, ZNF644, Zscan22
